# Cerebral metastasis

Organism: Homo sapiens
Source: Enrichr library DisGeNET
Set type: genes associated with a disease
Resource: https://www.disgenet.org

Genes (12):
- EGFR (epidermal growth factor receptor)
- ERBB2 (erb-b2 receptor tyrosine kinase 2)
- KCNA3 (potassium voltage-gated channel subfamily A member 3)
- KRAS (KRas proto-oncogene, GTPase)
- LEF1 (lymphoid enhancer binding factor 1)
- POU2F1 (POU class 2 homeobox 1)
- SELE (selectin E)
- SLC22A1 (solute carrier family 22 member 1)
- STC1 (stanniocalcin 1)
- TCF4 (transcription factor 4)
- TTR (transthyretin)
- VEGFA (vascular endothelial growth factor A)
